Organism: Homo sapiens
Source: Enrichr library GWAS Catalog 2025
Set type: genes mapped to variants associated with a trait
Resource: https://www.ebi.ac.uk/gwas

Genes (37):
CEBPE, ARID5B, KRT85, OR2C3, MAGI2, PARD3, RIT2, PIP4K2A, KCNA3, INTS10, PTPRJ, PYGL, ERC2, KCNMB2, DDC, LHPP, IKZF1, KCNE4, RXFP1, GRB10, TBXAS1, OR8U8, SLCO3A1, ST6GALNAC3, PDE4B,
MYRIP, TIGAR, GPATCH2L, IKZF3, ZNF230, NPFFR1, RSPO2, SP4, CDKN2A, RYR2, TP63, AIG1

Set: ACUTE LYMPHOBLASTIC LEUKEMIA (CHILDHOOD)
